Set: LU-134-A
Species: Homo sapiens
Database: Harmonizome dataset GDSC Cell Line Gene Expression Profiles
Description: A immortal human cell line cell that has the characteristics: Small cell carcinoma, classic type. See Lu-134-B. (Cell Line Ontology, CLO_0050028)
Set type: cell line
Association: gene-cell line associations by differential expression of gene across cell lines
Measurement: gene expression by microarray

High expression (272):
NTSR2, TTC33, CDH22, LHX3, OXCT1, CRYBA2, NCAPD3, PXMP2, CTNND2, SCGB1D1, TENT4A, TP53I11, RPS6KA6, TCEAL2, GP5, GINS2, CDH12, POLA2, ELN, GCK, PACRG, PRL, BACE1, ZNF232, GNB1,
PIPOX, GHRH, BLMH, GPR12, ATG4A, NXPH4, TTLL7, WRAP73, FAM168A, ABLIM2, SMC2, KBTBD4, DDB1, BMP5, DYNLT1, ASRGL1, PAK5, CCNA1, POLA1, CDKN2D, WNT4, FOXD2, PBK, CAMK2B, TP73,
PIP5K1C, NRGN, TIMM10, NLRP1, CTSF, ATP2B3, BRINP2, RUNDC3B, DCTN3, TEX15, ATP2A3, LRP2BP, SOX30, HMGCS1, ICE1, CDKN2C, FEV, MAK, PAK3, FASTKD3, SPA17, SMC1A, CBFA2T2, NNT, TAF7L,
DLX6, PDK3, EXOC2, PIK3R2, WDR70, TRPC3, RTN3, RCBTB1, CACNA2D2, SIX3, CHD5, LGI2, DGKZ, CTNNBIP1, NIPBL, MAN1C1, THTPA, SRD5A1, CA8, APC, CTNNA2, MPPED1, COCH, NAP1L3, NPHP4,
ENDOG, PCGF3, IGHD, CDKN3, FXYD6, ARHGEF9, GAD2, UPB1, PJA1, COPG2, HMGN5, CENPA, ACYP1, DDHD2, MEIS2, MTUS2, TRIM36, YPEL1, TMSB15A, LMO3, HEY2, HPCAL4, DEAF1, STMN2, COPG2IT1,
BAD, SRR, ANKH, ITGB3BP, REEP1, IGF2-AS, DLEU2, ID4, SFTPC, PARP6, SLC1A2, DROSHA, RALGPS1, SLC37A4, DDAH1, ELP1, MCUB, GRK4, CHGA, UBE2C, RBBP9, SLBP, SYT13, ATP6V1G2, TRPM3,
LY6H, AGAP1, GPM6A, SLC35E2A, H2AZ2, SLC25A14, KIF1B, STAG3, SLC16A8, HRAS, ZNF428, FZD3, CCP110, CKAP2, FAM13A, CNTN1, IGF2, MYOT, NEB, DCLK1, SNAP25, PLCB1, PIN4, CKAP5, PCDHA2,
SPAG5, RBM4B, PTPRD, ZSCAN16, ASF1B, APOO, KLHL2, TMEM121, ACTL6B, AKT2, NEUROD1, RAB26, PTPRA, SCGB1D2, NGB, LRRC1, NPAT, TSC22D1, GMNN, ZNF571, KIF24, ZNF287, LHX2, ZNF230, CPLX2,
KCNMB2, PCSK2, GABRG2, PAIP1, NDUFS6, APLP1, DLX5, CPE, TMX4, RAB33A, RAD1, ADGRB3, PKIA, BBS1, RIPPLY3, PIMREG, RIBC2, PRKG2, RAC3, NDUFB6, ANKS1B, PENK, TEKT2, NCAM1, POU4F2,
ANKRD17, PPFIA2, SDHA, PCSK1N, WDR47, CACNA1A, PAFAH1B1, NCAPG2, TRIM9, VBP1, PPM1E, COXFA4L2, KIF23, MEGF9, ALG9, IL12RB2, NSG2, B9D1, PRKAG2, PDCD6, PNMA1, GAD1, NUP155, ZKSCAN4, CCDC15,
PIN1, CYB5R4, NEBL, CERK, NOL4, KCNH7, STX8, AUH, CCT5, SLITRK3, CADPS2, POU4F1, ZNF337, BTBD3, NAA16, PANK4, KLKB1, ACSL6, IFT74, LMO1, SDHAP1, FBXO5

Low expression (373):
MAX, PRKX, DECR1, CEBPB, NAT1, TRIM15, TPST2, ADAM21, MRPL46, ZFP36L1, PLCH1, FOXC2, MICA, BCL2A1, MAPKAPK2, TOR1AIP2, IFITM2, TRAT1, ATF7IP2, HSD3B1, VAMP5, CD9, PDGFA, CEBPD, AVEN,
ZNF217, IFITM1, SLC12A7, GATA6, TACC2, ZFP64, GBP2, ANXA11, COX6A2, RPS17, BLVRB, FLT1, NFATC1, SOCS1, SP100, TRIM48, TRIM10, BCL2L13, CABP1, LPP, SCN7A, TRIM5, TNFRSF1A, FEZ2, TFF2,
IMPA2, TRPC4, ACBD3, ZFAND6, MYBPC1, FGF7, ETFB, IFT27, OGFOD1, PARP11, MYOM2, AFF4, PRDM1, PCBD1, KLHL21, GSDMD, ENPP2, IL2, GBE1, RNH1, TGFA, BIN1, CGA, F3, PLSCR2,
PDLIM7, HFE, SP110, GIMAP6, MVP, KBTBD11, CEACAM8, PAQR6, PRG1, MSC, FGF22, SULT1E1, BAAT, CD99, TAT, EDNRA, DCAF6, DLGAP1, EYA4, ARSD, FCGR2C, FBXO17, PCDHA9, TMBIM1, CTDSP1,
NCSTN, NTF3, WWC1, KLK5, PRTN3, HOMER3, TGFBR2, SULT1B1, LONRF3, RXFP3, HYAL1, LGR5, CD8B, SYMPK, TMEM63A, MYOF, KRT6B, TNFRSF10B, PPP2R3B, LY96, TNFSF18, SLC1A5, ELK3, GABRR1, CD74,
OLFML3, COL9A3, HBD, MED15, COMT, ANXA2P1, ARHGEF2, SYDE1, RPS12, JAKMIP2, EEF1A1, MRPS11, FLI1, PAPPA, ISCU, SF3B4, MRPL41, SMOX, PDE6C, PHF11, SLCO4A1, CFAP45, NUDT4, IFI35, IL4,
XCR1, TSPAN2, RAB20, HAPLN1, SMAD3, ASMTL, LAMB2, GADD45B, NFKB2, IDO1, POU6F2, CYB5R2, COL6A2, DKFZP434C153, POFUT2, RNPEPL1, WFS1, KLK12, KCNJ4, GSTP1, PUS1, KANK3, RACK1, KMT5A, SPARC,
RAC2, HBEGF, DGCR5, PLAAT4, SALL1, TPT1, EFNA5, MYH4, ICAM5, LCE2B, TTC1, SBNO2, CSH1, CTDSP2, ARHGAP26, AGRP, RPLP0, PLTP, OR1F2P, SLC8B1, LPAL2, ZFP36, FOXE3, CTNND1, KRTAP4-7,
RUNX1, KCNJ12, IL1R1, SHC1, TMOD3, ITGA8, ATF4, SYN3, DEFB126, EPHB6, SPINK4, ETF1, DOCK5, TRH, JCAD, ABCC1, OPRD1, TAAR2, SSH1, TBX1, KCNN4, ITGA5, EIF3D, RRAS, INSL3,
GLP1R, PLIN3, CST1, CKM, CCND1, DDO, TNS2, ZYX, POSTN, ENTPD5, BANK1, SGCG, SERPINA1, CIAO3, DEF6, PPARG, UBE2E1, PRDX6, MOB1A, COL5A3, SIT1, HSD3B2, DYRK4, SHANK2, FAM50B,
KCND1, PPFIBP1, MYT1L, RIPK2, DAPP1, TLR1, PF4, TNFSF15, RBPMS, FOSL2, SLC13A4, TMED2, PLEKHF1, FAM53C, CD7, NPVF, CYP4F12, SIGLEC9, TGM4, DNTT, ATF6, SRD5A3, PTPN14, LRRC23, SEC14L4,
BFAR, RRH, IL6, HRH1, NOTCH2, KDELR3, PDE8B, CXCR5, SNX6, CHRM5, DCTD, SUCLG2, RGS11, OLAH, HNF1B, HS3ST2, RHOC, CAMK2D, FAM106A, SLC6A6, ERMAP, FKBP10, IFITM3, ICAM3, ISG20,
PRSS8, LEFTY2, LRRTM4, CDH19, ITGB6, SRF, SSTR4, DCLK2, LINC02249, RELB, COL19A1, PLIN1, PLAT, CIB1, UPP1, NOTCH2NLA, EPS8L1, GCN1, SERP1, LDB3, ITGB5, TAAR3P, ADPGK, CCL16, QSOX1,
KLHDC8A, HTR7, EEF1D, HUWE1, CASP7, INHBA, AKR1C3, EHBP1L1, RPS27A, TNS3, DCAF8, RPL35A, PDXK, APRT, CNMD, ITPKB, COX7A1, ACOX2, TFIP11, CCL27, CPS1-IT1, GALE, LMOD1, TAS2R8, GOLPH3L,
BNIP2, PRCC, RPL31, NR1I3, BCL3, MAP2K6, TAPBPL, TBC1D22B, LAX1, PTEN, IL15RA, MPST, KLK13, SERPING1, SRBD1, WDR43, CFI, KCNG2, KCNQ1, RNF10, CTAGE1, MGAT1, MMP17
